Organism: Xenopus tropicalis
Source: Gene Ontology annotations
Aspect: biological process
Evidence codes: IBA biological aspect of ancestor; IEA electronic annotation

Genes annotated directly (2):
- slc51b (solute carrier family 51 subunit beta): acts upstream of or within, IEA
- LOC101732034 (uncharacterized LOC101732034): acts upstream of or within, IEA

Genes annotated directly: involved in, IBA (9):
slc10a1, slc10a2, slc10a3, slc10a4, slc10a6, slc51a, slco1a2, slco1b3, slco1c1

Further genes annotated to more specific terms (1):
abcb11.2

GO term: bile acid and bile salt transport
The directed movement of bile acid and bile salts into, out of or within a cell, or between cells, by means of some agent such as a transporter or pore.
Identifier: GO:0015721
Parent terms: is a lipid transport; is a monocarboxylic acid transport; is a organic hydroxy compound transport
Child terms with annotated genes: canalicular bile acid transport (1)
